resistance to chemicals: decreased (rubidium chloride)
Saccharomyces cerevisiae S288C, Saccharomyces Genome Database phenotype annotations

Parent terms: is a resistance to chemicals: decreased

Genes whose perturbation gives this phenotype (3):
- CCZ1 (Ccz1p): null, classical genetics PMID:10407278
- RCY1 (Rcy1p): null, large-scale survey PMID:10407277
- TLG2 (t-SNARE syntaxin TLG2): null, large-scale survey PMID:10407277
